# PLK3 (polo like kinase 3)

Organism: Homo sapiens
Source: KEA3, prePPI library
Content: binding partners predicted by PrePPI

Interacting proteins (431):
AAK1, ABL1, ABL2, ABTB2, ACVR1B, AKT1, AKT3, ALK, AMHR2, ANKK1, ANKRD24, ANKRD34A, ANKRD34B, ANKRD37, ANKRD42, ANKRD50, ANKRD65, ANKRD9, ANKS4B, ANKS6, APP, ARAF, ASB10, ASB15, ASB6,
ATG16L1, AURKA, AURKB, AURKC, BAG3, BCL3, BCORL1, BMX, BRAF, BRSK2, BUB1B, CAMK1D, CAMK2A, CAMK2B, CAMK2D, CAMKK1, CAMKK2, CAMKV, CCNB1, CCND1, CCND3, CCNP, CDC25C, CDC42, CDC42BPA,
CDC42BPG, CDK10, CDK11A, CDK11B, CDK13, CDK18, CDK2, CDK20, CDK3, CDK4, CDK5, CDK5R1, CDK5R2, CDK8, CDK9, CDKL1, CDKL2, CDKN2A, CENPU, CHEK1, CHEK2, CHUK, CIB1, CILK1, CIT,
CLK3, CLK4, CSK, CSNK1A1, CSNK1D, CSNK1E, CSNK1G2, CSNK2A1, CSNK2A2, CSNK2A3, DAPK2, DAPK3, DCLK1, DCLK2, DCLK3, DDR2, DDX3X, DMPK, DYRK1A, DYRK1B, DYRK2, DYRK3, EGFR, EIF3B, EPHA2,
EPHB6, ERBB3, ERN1, ERN2, ESPN, ESPNL, FEM1A, FEM1C, FES, FGFR1, FGFR2, FGR, FPGS, FYN, FZR1, GABPB1, GAK, GIT1, GNA13, GNA15, GNAI2, GNAS, GNB1, GNB2, GNB4,
GNB5, GRK1, GRK2, GRK3, GRK4, GRK5, GRK6, GRK7, GSK3A, GSK3B, GUCY2D, HCK, HDAC1, HIPK1, HIPK3, HIPK4, HSP90AA1, HSP90AB1, HSPD1, IBTK, IGF1R, IKBKB, IKBKE, ILK, IRAK1,
IRAK2, IRAK3, IRS2, ITK, JAK1, JAK2, JAK3, JUN, KALRN, KIDINS220, KPNA1, KPNA5, KPNA6, KPNB1, KSR1, KSR2, LATS1, LATS2, LIMK1, LIMK2, LMTK1, LRRK1, LYN, MAK, MAP2K1,
MAP2K2, MAP2K3, MAP2K5, MAP2K6, MAP2K7, MAP3K1, MAP3K10, MAP3K11, MAP3K12, MAP3K13, MAP3K14, MAP3K19, MAP3K2, MAP3K20, MAP3K21, MAP3K3, MAP3K4, MAP3K5, MAP3K6, MAP3K7, MAP3K8, MAP4K1, MAP4K2, MAP4K4, MAPK1,
MAPK11, MAPK12, MAPK13, MAPK14, MAPK15, MAPK3, MAPK4, MAPK6, MAPK7, MAPK8, MAPKAPK2, MAPKAPK5, MAPRE1, MARK1, MARK2, MARK3, MARK4, MAST1, MAST2, MAST3, MAST4, MASTL, MATK, MELK, MINK1,
MKNK1, MKNK2, MOB3C, MOS, MSN, MYC, MYLK2, NEK11, NEK3, NEK6, NEK8, NEK9, NFKB1, NFKB2, NFKBIA, NFKBID, NFKBIE, NFKBIZ, NIM1K, NOTCH1, NRBP1, NUAK1, NUAK2, OXSR1, PAK1,
PAK2, PAK3, PAK4, PAK5, PAK6, PDGFRA, PDGFRB, PDPK1, PDPK2P, PEAK1, PHKG1, PHKG2, PIM1, PIM2, PIM3, PKM, PKN1, PKN2, PKN3, PLK1, PLK2, PLK3, PLK4, PLK5, PNCK,
POU2F1, PPP1CA, PPP1CB, PPP1CC, PPP1R12C, PPP1R16A, PPP1R27, PPP2CA, PPP2CB, PPP2R2A, PPP2R2B, PPP2R2C, PPP2R2D, PRKAA1, PRKAA2, PRKACA, PRKACB, PRKACG, PRKAG1, PRKAR1B, PRKAR2A, PRKAR2B, PRKCA, PRKCB, PRKCD,
PRKCE, PRKCG, PRKCH, PRKCI, PRKCQ, PRKCZ, PRKD1, PRKD2, PRKD3, PRKG1, PRKG2, PRKX, PRNP, PRP4K, PSKH1, PSKH2, PSMD1, PSMD2, PTK2, PTK2B, PTK6, PTPRC, RAF1, RAP1A, RAP2C,
RET, RIOK3, RIPK1, RIPK2, RIPK3, ROCK1, ROCK2, ROR1, ROR2, RPL27A, RPS6KA1, RPS6KA2, RPS6KA3, RPS6KA4, RPS6KA5, RPS6KB1, RPS6KB2, RPS6KC1, RPS6KL1, RRAS2, SBK2, SCYL1, SFN, SGK1, SGK2,
SGK3, SHC1, SIK1, SIK2, SIK3, SLK, SMAD3, SMC1B, SMC3, SNCA, SNCB, SNRK, SOCS1, SOCS3, SPEG, SQSTM1, SRC, SRMS, SRPK1, SRPK2, STAT1, STAT3, STAT5A, STK11, STK17A,
STK17B, STK24, STK25, STK26, STK3, STK31, STK32A, STK32B, STK32C, STK33, STK35, STK38L, STK39, STK4, STK40, STKLD1, STRADA, STRN4, STYK1, SYK, TAOK1, TAOK2, TAOK3, TESK1, TESK2,
TEX14, TGFBR1, TNIK, TNK2, TNNI3K, TP53, TRIB1, TRIB2, TRIB3, TRIP13, TSSK1B, TSSK2, TSSK3, TSSK4, TSSK6, UBC, UBE2I, UHMK1, ULK1, ULK2, ULK3, VCP, VRK1, VRK3, WNK2,
WNK3, YWHAB, YWHAE, YWHAG, YWHAQ, YWHAZ
